Organism: Escherichia coli K-12 MG1655
Source: iModulonDB, dataset precise815
Method: independent component analysis of an RNA expression compendium
Expression variance explained: 0.43%

Member genes:
- bioA (b0774): adenosylmethionine-8-amino-7-oxononanoate aminotransferase [Coenzyme transport and metabolism]
- bioB (b0775): biotin synthase [Coenzyme transport and metabolism]
- bioF (b0776): 8-amino-7-oxononanoate synthase [Coenzyme transport and metabolism]
- bioC (b0777): malonyl-acyl carrier protein methyltransferase [Coenzyme transport and metabolism]
- bioD (b0778): dethiobiotin synthetase [Coenzyme transport and metabolism]
- bioP (b3827): biotin transporter [Amino acid transport and metabolism]

iModulon: BirA iModulon
Regulator: BirA
Category: Cofactor Metabolism
Overlap with the known regulon: precision 83%, recall 100%
